Set: mitotic DNA replication (GO:1902969)
Species: Caenorhabditis elegans
Database: WormEnrichr library Coexpression Predicted GO Biological Process 2018
Set type: genes predicted for the term from their co-expression with genes already linked to it

Genes (77):
act-2 apc-11 ari-1.2 brc-1 bub-3 bud-31 cdk-1 cdl-1 ceh-39 chaf-1 cks-1 cpsf-4 crn-1 ctf-4 cyb-1 cyn-10 dscc-1 efl-1 F56F11.4 fndc-1 fzy-1 hcp-6 hel-1 kbp-1 kbp-2
kle-2 leo-1 lin-35 lin-37 lin-53 lin-54 lin-65 lsm-1 mcm-10 mcm-4 mcm-7 mdf-2 mei-1 mis-12 mrg-1 nasp-2 ndc-80 npp-18 pcn-1 pig-1 pmlr-1 pold-2 pri-1 prp-19 ran-1
rbx-1 rfc-3 rnh-2 rnr-2 rpa-2 rsp-4 rsp-6 sas-6 set-1 snrp-3 ssup-72 sur-6 sut-6 T19H12.2 T24H7.2 taf-10 tba-1 thk-1 thoc-5 tipn-1 top-1 tsp-12 ubc-9 ung-1 vrk-1
zen-4 zipt-2.4
